# Systemic scleroderma

Organism: Homo sapiens
Source: miEAA, MNDR precursor

microRNAs (145):
- hsa-mir-181a-1
- hsa-mir-516b-2
- hsa-mir-1285-2
- hsa-mir-133a-1
- hsa-mir-516a-1
- hsa-mir-196a-2
- hsa-mir-146b
- hsa-mir-133a-2
- hsa-mir-105-2
- hsa-mir-1233-1
- hsa-mir-181b-1
- hsa-mir-103a-1
- hsa-let-7a-2
- hsa-mir-1285-1
- hsa-mir-512-2
- hsa-let-7a-3
- hsa-mir-19b-2
- hsa-mir-550a-1
- hsa-mir-125b-2
- hsa-mir-514a-2
- hsa-mir-26a-1
- hsa-mir-548a-2
- hsa-mir-26a-2
- hsa-mir-1302-2
- hsa-mir-128-1
- hsa-mir-941-3
- hsa-mir-450a-1
- hsa-mir-329-1
- hsa-let-7e
- hsa-mir-519a-2
- hsa-mir-519a-1
- hsa-mir-1302-1
- hsa-let-7f-1
- hsa-mir-29b-2
- hsa-mir-218-2
- hsa-mir-514a-1
- hsa-mir-16-1
- hsa-let-7b
- hsa-mir-378d-2
- hsa-mir-103a-2
- hsa-mir-124-3
- hsa-mir-550a-2
- hsa-mir-1302-3
- hsa-mir-515-1
- hsa-mir-30c-2
- hsa-mir-548a-1
- hsa-mir-1302-4
- hsa-mir-9-1
- hsa-mir-181b-2
- hsa-mir-516b-1
- hsa-mir-1302-7
- hsa-mir-320d-1
- hsa-mir-526a-1
- hsa-mir-124-2
- hsa-mir-3179-3
- hsa-mir-515-2
- hsa-mir-550b-2
- hsa-mir-7-2
- hsa-mir-199a-1
- hsa-mir-513a-1
- hsa-mir-101-1
- hsa-mir-1302-6
- hsa-mir-125b-1
- hsa-mir-509-1
- hsa-mir-194-2
- hsa-mir-516a-2
- hsa-mir-194-1
- hsa-mir-31
- hsa-mir-320c-2
- hsa-mir-376a-1
- hsa-mir-21
- hsa-mir-548d-1
- hsa-mir-9-2
- hsa-mir-7-3
- hsa-mir-24-2
- hsa-mir-153-2
- hsa-mir-19b-1
- hsa-mir-128-2
- hsa-mir-181a-2
- hsa-mir-509-2
- hsa-mir-329-2
- hsa-mir-550b-1
- hsa-mir-3130-1
- hsa-mir-135a-1
- hsa-mir-29b-1
- hsa-mir-521-2
- hsa-mir-941-1
- hsa-mir-518a-2
- hsa-mir-30c-1
- hsa-mir-218-1
- hsa-mir-1-2
- hsa-mir-509-3
- hsa-mir-503
- hsa-mir-138-1
- hsa-mir-146a
- hsa-mir-514a-3
- hsa-mir-450a-2
- hsa-mir-548a-3
- hsa-mir-16-2
- hsa-mir-135a-2
- hsa-mir-1233-2
- hsa-mir-196a-1
- hsa-mir-1302-8
- hsa-mir-153-1
- hsa-let-7a-1
- hsa-mir-521-1
- hsa-mir-138-2
- hsa-mir-145
- hsa-mir-129-1
- hsa-mir-92a-2
- hsa-mir-3179-1
- hsa-mir-1-1
- hsa-mir-320c-1
- hsa-mir-103b-2
- hsa-mir-3179-2
- hsa-mir-513a-2
- hsa-mir-378d-1
- hsa-mir-518a-1
- hsa-mir-24-1
- hsa-mir-3130-2
- hsa-mir-142
- hsa-mir-548d-2
- hsa-mir-199a-2
- hsa-mir-129-2
- hsa-let-7f-2
- hsa-mir-526a-2
- hsa-mir-376a-2
- hsa-mir-512-1
- hsa-mir-150
- hsa-mir-941-4
- hsa-mir-103b-1
- hsa-mir-124-1
- hsa-mir-105-1
- hsa-mir-92a-1
- hsa-let-7d
- hsa-mir-320b-1
- hsa-mir-1302-5
- hsa-let-7c
- hsa-mir-9-3
- hsa-mir-7-1
- hsa-mir-320b-2
- hsa-mir-101-2
- hsa-mir-320d-2
- hsa-mir-29a
- hsa-mir-550a-3
